# Hashimoto Disease

Organism: Homo sapiens
Source: Harmonizome dataset DisGeNET Gene-Disease Associations
Set type: disease
Association: gene-disease associations curated from genetic association studies
Measurement: genetic association by data aggregation from genome-wide association and other genetic association studies

Genes (308):
ABCA1 ABCC11 ABCC8 ACP1 ADA AFP AGER AGO2 AIM2 AIRE AMH APOA1 AQP3 AQP4 ATN1 ATXN2 AVP BACH2 BANK1 BCL2 BCL6 BDNF BGLAP BLK BRAF
BTG3 C1S C3 C6orf47 CA10 CALCA CASP3 CASP8 CAV1 CCDC6 CCL5 CCND1 CCR5 CD14 CD19 CD1A CD1C CD24 CD27 CD274 CD28 CD38 CD3G CD40 CD68
CD80 CD81 CD83 CD86 CDX2 CEP128 CHDH CLCNKB CLDN1 CLDN7 COL1A1 CSF1R CTLA4 CTSB CTSS CXCL10 CXCL11 CXCL9 CYBB CYP19A1 CYP27B1 DAP DCK DCLRE1C DIO2
DNASE1 DOCK11 DPP4 EARS2 ECD EDN1 EDNRA EOMES EPAS1 EPHB2 ERBB2 ESR1 ESR2 ETS1 F11R F3 F9 FAS FASLG FBN3 FCGR2B FCGRT FCRL1 FCRL2 FCRL3
FCRLA FLNB FOXD3 FOXO3 FOXP3 GAD1 GAD2 GAS6 GAST GATA3 GEM GHRH GHRL GJA1 GLUL GNA14 GPX3 GZMB H2AC14 HAMP HIF1A HLA-A HLA-B HLA-C HLA-DOA
HLA-DPB1 HLA-DQA1 HLA-DQB1 HLA-DRB1 HLA-DRB4 HLA-G HMGB1 ICAM1 ICOS IFIH1 IFNA1 IFNA13 IFNA2 IFNG IFNL1 IFNL3 IGF1 IGH IKZF2 IKZF3 IL10 IL12B IL15 IL17A IL17F
IL17RA IL18 IL18R1 IL18RAP IL1A IL1B IL1RN IL21 IL21R IL22 IL23A IL23R IL2RA IL33 IL33R IL34 IL37 IL4 IL5 IL6 IL6R IL7 INS IP6K3 IRAK2
IRF8 ISG20 ITGAL ITGB2 JAG1 KIR2DL2 KIR2DS2 KIR3DL1 KIT KRT19 LGALS3 LPP LTA MAGI2 MAOB MAPK1 MBIP MBL2 MIF MMP3 MMP9 MOK MT-CO2 MTOR MTRR
MTTP MYC NCAM1 NCOA4 NDUFB2 NFKB1 NFKBIA NR3C2 NRAS NT5E NUDT1 PCNA PCYT1A PDLIM7 PIK3CA PIK3CB PIK3CD PIK3CG PLAT PLCG2 POLG PPARG PRKAR1A PRKCE PSMB9
PTCH1 PTEN PTGDR2 PTGDS PTGS2 PTH PTPN22 PTPRC RAB4A RARA RARG RASGRF1 RASGRP1 RBM45 RENBP RET S100A1 S100A8 S100A9 S100B SCARB1 SCGB3A2 SDK2 SEC23B SELENOP
SELENOS SETD2 SH2D1A SIRT1 SLAMF1 SLC12A3 SLC22A4 SLC25A27 SLC26A4 SLC5A5 SLC5A8 SLC6A4 SMN1 SMN2 SOAT1 SOS1 SPP1 STAT1 STAT3 STAT4 TAS2R38 TBX1 TBX2 TBX21 TERT
TG TGFB1 THRB TIGIT TIMM23 TK1 TLR10 TLR2 TLR4 TNF TNFRSF25 TNFRSF8 TNFSF10 TNFSF13B TNFSF18 TNFSF4 TNFSF8 TP53 TPH2 TPO TRIM60 TSHB TSHR TTC7A UBE2B
UBE2L3 UNC93B1 VAV3 VDR VEGFA VIP WDR11 ZFAT

Link: https://www.disgenet.org/browser/0/1/0/C0677607
